# Eukaryotic Transcription Initiation(Homo sapiens)

Organism: Homo sapiens
Source: Harmonizome dataset WikiPathways Pathways
Set type: pathway

Genes (42):
- CDK7 (cyclin dependent kinase 7)
- GTF2H1 (general transcription factor IIH subunit 1)
- TAF7 (TATA-box binding protein associated factor 7)
- ERCC3 (ERCC excision repair 3, TFIIH core complex helicase subunit)
- POLR2H (RNA polymerase II, I and III subunit H)
- POLR1E (RNA polymerase I subunit E)
- POLR2G (RNA polymerase II subunit G)
- ILK (integrin linked kinase)
- POLR1D (RNA polymerase I and III subunit D)
- POLR2C (RNA polymerase II subunit C)
- POLR2A (RNA polymerase II subunit A)
- GTF2H2 (general transcription factor IIH subunit 2)
- ERCC2 (ERCC excision repair 2, TFIIH core complex helicase subunit)
- POLR2J (RNA polymerase II subunit J)
- POLR3H (RNA polymerase III subunit H)
- TAF9 (TATA-box binding protein associated factor 9)
- POLR1A (RNA polymerase I subunit A)
- TBP (TATA-box binding protein)
- POLR3K (RNA polymerase III subunit K)
- POLR2F (RNA polymerase II, I and III subunit F)
- GTF2H4 (general transcription factor IIH subunit 4)
- TAF5 (TATA-box binding protein associated factor 5)
- LOC101060521
- POLR3E (RNA polymerase III subunit E)
- TAF6 (TATA-box binding protein associated factor 6)
- POLR3D (RNA polymerase III subunit D)
- POLR2B (RNA polymerase II subunit B)
- TAF13 (TATA-box binding protein associated factor 13)
- CCNH (cyclin H)
- TAF12 (TATA-box binding protein associated factor 12)
- GTF2H3 (general transcription factor IIH subunit 3)
- GTF2B (general transcription factor IIB)
- POLR2E (RNA polymerase II, I and III subunit E)
- MNAT1 (MNAT1 component of CDK activating kinase)
- POLR1B (RNA polymerase I subunit B)
- POLR3B (RNA polymerase III subunit B)
- GTF2F2 (general transcription factor IIF subunit 2)
- GTF2E1 (general transcription factor IIE subunit 1)
- POLR2I (RNA polymerase II subunit I)
- GTF2A2 (general transcription factor IIA subunit 2)
- POLR2K (RNA polymerase II, I and III subunit K)
- GTF2E2 (general transcription factor IIE subunit 2)

Link: http://www.wikipathways.org/instance/WP405_r73594
